Transcription factor: HLF (HLF transcription factor, PAR bZIP family member)
Species: Homo sapiens
Database: ChEA3 tissue library, urinary
Content: genes co-expressed with the factor in samples of this tissue

Co-expressed genes (300):
A1CF, KLF9, VIL1, SLC4A4, TNS1, BAIAP2L2, ADHFE1, FOLH1, ACOT12, PHYHIPL, GRAMD1B, ACADL, AHCYL2, SLC27A2, CASR, GPR137B, ENPP2, ENPP5, ZHX3, HMGCL, CPEB4, SLC2A2, ALDH8A1, CGNL1, PDK2,
MAF, ASB9, STK32B, GK, HNF1B, GPHN, IGIP, CLTRN, PTER, USH1C, HNF4A, CLYBL, TINAG, OGDH, IDH2, MMUT, MLXIPL, PKP4, THRA, GYS2, TLN2, ITPR1, PDE1A, USP2, MIA2,
NR3C2, SLCO4C1, TCEA3, ARHGAP24, ACVR1B, HGD, PAH, CPQ, BTNL8, SLC13A1, CDADC1, HERPUD1, TMEM252, AKR1A1, MXI1, SGK2, SLC5A11, HSD17B8, TFAP2B, CPEB3, ACO2, SEPTIN4, PPP2R5A, ADH6, CLDN10,
ACSS3, SMARCA2, ACSS2, WNK4, CYFIP2, IQSEC2, SLC1A1, KL, NPR1, GAS2, CIDEB, GSTA7P, VNN1, CBX7, SELENBP1, SLC22A2, KCNJ16, LPL, CHPT1, FMO1, RGL1, SLC16A12, PANK1, MAOB, ALDH6A1,
GALNT18, TEF, PACSIN2, GLOD5, CAT, SETD3, TMEM176A, QDPR, ALDOB, GLUD1, DEPTOR, RALYL, PPP1R21, KCNK10, TTC36, ATP1A1, TIMP3, MPC1, CLDN2, TMEM150A, CRY2, GGT3P, TCEAL6, CYP4V2, ME3,
ACAT1, EFHD1, GATM, AQP4, ACMSD, ACE2, NFE2L1, AUH, SLC34A1, CHDH, GRM1, SEC62, RAB3IL1, ENPEP, SLC6A20, MSRA, CYSTM1, PES1P2, HSPA12A, MAPK4, PCCA, RP11-311D14.1, MDH1, MPP1, PROS1,
ASS1, LDHD, SLC25A4, CRYL1, PPARGC1A, PTGDS, STAT5A, EZH1, SUCLG2, NTRK1, PC, KIAA1191, AQP1, INSRR, TTBK1, FRMD3, EXOC3L4, ACSS1, TNFSF12, PIK3C2G, GABRA2, SELENOP, NPY6RP, TRPV4, CDC37L1,
ABHD6, IQGAP2, TMT1B, MTFR1L, SLC3A1, SUSD3, EPHX2, LRRC19, KCNJ1, GGTLC2, ACSM3, GGT1, CCKAR, BEND5, DMGDH, MITF, DAB2, ALDH7A1P3, ADRA2B, GK2, RPL37AP8, GLUD2, AIFM1, NOX4, SULT1D1P,
PPP1R1A, BKGD, AHCYP7, FBLN5, AHCYP5, SYPL2, RP11-356M20.1, INTS4P2, HINT1P2, HLA-F, ASS1P6, AC087499.5, ASS1P5, RP11-267D19.2, KLHL32, GALNT14, AK4P3, CTD-2533K21.1, RP11-359B20.1, FAM20C, RP11-216M21.9, SEPHS2P1, SOSTDC1, F13B, RAPGEF3,
CYCSP48, TOMM20P2, DRC4, CH17-232I21.1, RP11-795H16.2, AK4P6, GBA3, JADE1, VDAC1P10, C1DP2, FTH1P2, RP11-42O15.2, AP1B1P2, RP11-386I14.2, TPCN1, HIBADH, SLC6A13, HSPD1P8, AC006116.22, RP11-6F2.3, HPN, CTC-448F2.3, RP11-549B18.3, GPX1P1, SLC47A1,
RP11-967K21.2, CRYM, SUCLG2P2, CISH, GJB1, FTH1P5, LIPJ, ACSM2A, RP11-451J24.1, AC000077.2, COL4A3, RP11-482L11.1, CD40LG, DNAJC19P9, RP3-510O8.3, DDAH1, GAPDHP44, ANK2, CTD-2643K12.1, AGXT2, EMX1, VDAC1P2, RP5-1187M17.10, ACBD4, RPL36AP21,
CTC-235G5.2, RP11-438O11.1, RP11-471G13.2, RP3-514P16.1, TSPAN33, SLC16A13, PAICSP2, NDUFAF4P1, SERPINA5, GRIA3, BNIP3P1, RP1-101G11.2, RP11-76H14.5, XXBAC-B444P24.10, HOGA1, NDFIP1, SLC23A1, SHMT1, SNRPCP8, NECAP1P1, RP11-434I12.5, LGMNP1, TTC4P1, TMEM37, GAPDHP65
